# NBPF8

Organism: Homo sapiens
Source: miEAA, miRTarBase mature

microRNAs (8):
hsa-miR-1273h-3p, hsa-miR-3166, hsa-miR-421, hsa-miR-4709-5p, hsa-miR-4716-5p, hsa-miR-4771, hsa-miR-499b-5p, hsa-miR-505-3p
